Organism: Homo sapiens
Source: Enrichr library Rummagene signatures
Set type: gene sets mined from supplementary tables of open-access papers
Resource: https://rummagene.com/

Labelled up (42):
- COL7A1 (collagen type VII alpha 1 chain)
- COL1A1 (collagen type I alpha 1 chain)
- ANXA8L1 (annexin A8 like 1)
- ENTPD1 (ectonucleoside triphosphate diphosphohydrolase 1)
- CPB2 (carboxypeptidase B2)
- SLC39A14 (solute carrier family 39 member 14)
- GBP3 (guanylate binding protein 3)
- CP (ceruloplasmin)
- ANXA1 (annexin A1)
- COL1A2 (collagen type I alpha 2 chain)
- CACNA2D1 (calcium voltage-gated channel auxiliary subunit alpha2delta 1)
- GBP2 (guanylate binding protein 2)
- AOC3 (amine oxidase copper containing 3)
- HRG (histidine rich glycoprotein)
- KRT10 (keratin 10)
- MRC2 (mannose receptor C-type 2)
- F9 (coagulation factor IX)
- COL3A1 (collagen type III alpha 1 chain)
- S100A8 (S100 calcium binding protein A8)
- C9 (complement C9)
- OLFML3 (olfactomedin like 3)
- SERPINA3 (serpin family A member 3)
- PAPLN (papilin, proteoglycan like sulfated glycoprotein)
- GPX1 (glutathione peroxidase 1)
- SELENBP1 (selenium binding protein 1)
- ANXA8 (annexin A8)
- LXN (latexin)
- HP (haptoglobin)
- C2 (complement C2)
- QSOX1 (quiescin sulfhydryl oxidase 1)
- SERPING1 (serpin family G member 1)
- GBP1 (guanylate binding protein 1)
- CPS1 (carbamoyl-phosphate synthase 1)
- SERPINF1 (serpin family F member 1)
- PCOLCE (procollagen C-endopeptidase enhancer)
- LUM (lumican)
- ACAT1 (acetyl-CoA acetyltransferase 1)
- HPR (haptoglobin-related protein)
- RERG (RAS like estrogen regulated growth inhibitor)
- CHI3L1 (chitinase 3 like 1)
- AASS (aminoadipate-semialdehyde synthase)
- C3 (complement C3)

Gene list: PMC6918595-12864 2019 6353 MOESM3 ESM.xlsx-DEPs up-Gene
Study: PMC6918595
